Set: PC(22:5(4Z,7Z,10Z,13Z,16Z)/22:1(13Z))
Species: Homo sapiens
Database: Harmonizome dataset HMDB Metabolites of Enzymes
Link: http://www.hmdb.ca/metabolites/HMDB08677
Set type: metabolite
Association: protein-metabolite associations by manual literature curation
Measurement: association by literature curation

Genes (77):
ATP11A, CEPT1, PITPNA, PLA2G12A, ATP8B3, PLSCR5, PLA2G4D, PLA2G2D, PLA2G10, PLA2G4F, PLD6, PCTP, BDH1, PLTP, PLA2G4E, APOA5, PLA2G2A, PLSCR3, ATP8A2, LPCAT1, PLD4, PLA2G4C, PLSCR1, LCAT, CHPT1,
LYPLA2, LYPLA1, LRAT, MOGAT2, ATP8B2, ATP9A, PLA2G2C, SCGB1A1, LPCAT2, PLB1, PCYT1A, ATP8A1, PNPLA6, PLD3, PLSCR2, PLD1, PLSCR4, ARFGAP1, PEMT, PLA2G5, PLA2G2F, SGMS1, ATP11B, LPCAT3, CHKA,
PLCD3, PLA2G3, PEBP4, PCYT1B, PLD2, ATP11C, PLA2G12B, PTDSS1, PLA2G2E, PEBP1, PLA2G4A, ABCB4, PLA2G1B, PITPNB, SGMS2, ATP8B4, ATP10D, CLC, PITPNM3, PLA2G6, PITPNM2, ATP8B1, ATP10B, PLA2G4B, PITPNM1,
PLA2G15, ATP10A
